Gene set: HP_BRACHYCEPHALY
Species: Homo sapiens
Database: MSigDB 2026.2.Hs, Human Phenotype Ontology
Description: Brachycephaly. An abnormality of skull shape characterized by a decreased anterior-posterior diameter. That is, a cephalic index greater than 81%. Alternatively, an apparently shortened anteroposterior dimension (length) of the head compared to width. [https://orcid.org/0000-0002-0736-9199, PMID:19125436]
Exact source: HP:0000248

Members (260):
ACOX1, ADAMTS10, ADAMTSL1, ADARB1, ADNP, ADSL, AGA, AHDC1, ALDH18A1, ALG9, ALX1, ALX4, AMER1, ANKRD11, ANKRD17, ARID1B, ATIC, ATP2B1, ATP6V1B2, ATP7A, AUTS2, B3GAT3, B3GLCT, BAP1, BCL11A,
BMP4, BRAF, BRD4, BRPF1, BUB1B, CA2, CAMK2A, CASZ1, CCDC47, CDH11, CDK10, CHD6, CHST14, CHST3, CLCN3, CNOT3, COL11A1, COL2A1, CRELD1, CTCF, CTNNB1, CTU2, CYP26B1, DDX3X, DEAF1,
DHRS3, DOT1L, DPH1, DPH2, DPYSL5, DRG1, DSE, EBF3, EFNB1, EHMT1, ERI1, ESCO2, EXT2, FAM20C, FBN1, FBN2, FBXO11, FGFR1, FGFR2, FGFR3, FHL1, FKBP10, FKTN, FOXF1, FREM1,
FUCA1, GABRA1, GABRD, GALNT2, GBA1, GET4, GJA1, GJA5, GJA8, GNB2, GOLGA2, GRIA3, GTPBP2, H3-3B, H4C5, HCFC1, HDAC4, HDAC8, HNRNPC, HNRNPR, HSPA9, HSPG2, HUWE1, IKZF2, IL11RA,
INTU, IPO8, IQSEC2, IRX5, KCNAB2, KDM1A, KDM6B, KIDINS220, KLHL20, KMT2C, LIG4, LMX1B, LRP5, LRPPRC, LUZP1, MAF, MAN2B1, MAU2, MBD5, MECP2, MED12, MED13L, MED16, MEGF8, MESD,
MGAT2, MMP14, MMP2, MMP23B, MN1, MSX2, MTX2, NALCN, NANS, NBAS, NEK1, NGLY1, NIPBL, NOVA2, OTUD6B, PAICS, PAN2, PCGF2, PCLO, PDE4D, PDPN, PEX1, PGAP2, PGAP3, PHF21A,
PIGA, PIGB, PIGL, PIGO, PIGT, PIGV, PIGW, PIGY, PNPLA6, POGZ, POLR1B, POLR1C, POLR1D, POLR2A, POLR3A, POR, PQBP1, PRDM16, PRKAR1A, PRKCZ, PRKD1, PRMT7, PSMD12, PTCH1, PTCH2,
PTH1R, PTPN11, PTRH2, RAB18, RAB23, RAB3GAP1, RAB3GAP2, RAC3, RAD21, RAF1, RAI1, RALGAPA1, RBM8A, RECQL4, REL, RERE, RFX7, RMRP, RNF216, RNU12, RNU4-2, RUNX2, SATB1, SATB2, SETBP1,
SETD5, SH3PXD2B, SKI, SLC12A6, SLC25A24, SLC6A1, SLC6A11, SMC1A, SMC3, SMG9, SMS, SP7, SPECC1L, SPEN, SPOP, SRD5A3, STAC3, STXBP1, SUFU, SYT1, TAF8, TAPT1, TBC1D20, TBC1D24, TBCK,
TBL1XR1, TBX2, TCF12, TCF20, TCOF1, TDP2, TECPR2, TET3, TGFB3, TMCO1, TRAPPC9, TRIP12, TRPV6, TTC5, TTC8, TUBB, TWIST1, UBE3A, UBE3B, UBE4B, UBR5, UNC80, UPF3B, USP7, USP9X,
WAC, WASHC5, WDR26, XPO1, ZBTB20, ZC4H2, ZDHHC9, ZIC1, ZMYND11, ZSWIM6
